# 1-acylglycerol-3-phosphate O-acyltransferase activity

Organism: Homo sapiens
Source: miEAA, miRPathDB GO Molecular function mature

microRNAs (4):
- hsa-miR-4763-5p
- hsa-miR-6835-3p
- hsa-miR-19b-3p
- hsa-miR-4727-5p
